# hsa05010 Alzheimers disease

Organism: Homo sapiens
Source: miEAA, miRWalk Pathways mature

microRNAs (158):
hsa-let-7a-5p, hsa-let-7b-5p, hsa-let-7c-5p, hsa-let-7d-5p, hsa-let-7e-5p, hsa-let-7f-5p, hsa-miR-1-3p, hsa-miR-100-5p, hsa-miR-101-3p, hsa-miR-103a-3p, hsa-miR-106a-5p, hsa-miR-106b-3p, hsa-miR-106b-5p, hsa-miR-107, hsa-miR-10a-5p, hsa-miR-10b-5p, hsa-miR-122-5p, hsa-miR-1226-3p, hsa-miR-1229-3p, hsa-miR-124-3p, hsa-miR-125a-5p, hsa-miR-125b-2-3p, hsa-miR-125b-5p, hsa-miR-1260b, hsa-miR-128-3p,
hsa-miR-1296-5p, hsa-miR-1301-3p, hsa-miR-130a-3p, hsa-miR-130b-3p, hsa-miR-130b-5p, hsa-miR-132-3p, hsa-miR-133a-3p, hsa-miR-138-5p, hsa-miR-142-3p, hsa-miR-145-5p, hsa-miR-146a-5p, hsa-miR-147b-3p, hsa-miR-148a-3p, hsa-miR-148b-3p, hsa-miR-149-5p, hsa-miR-151a-5p, hsa-miR-153-3p, hsa-miR-155-5p, hsa-miR-15a-5p, hsa-miR-15b-5p, hsa-miR-16-5p, hsa-miR-17-3p, hsa-miR-17-5p, hsa-miR-182-5p, hsa-miR-183-5p,
hsa-miR-185-5p, hsa-miR-186-5p, hsa-miR-18a-3p, hsa-miR-18a-5p, hsa-miR-18b-5p, hsa-miR-191-5p, hsa-miR-192-5p, hsa-miR-193b-3p, hsa-miR-196a-5p, hsa-miR-196b-5p, hsa-miR-197-3p, hsa-miR-199a-3p, hsa-miR-19a-3p, hsa-miR-19b-1-5p, hsa-miR-19b-3p, hsa-miR-203a-3p, hsa-miR-204-5p, hsa-miR-205-5p, hsa-miR-20a-5p, hsa-miR-21-5p, hsa-miR-215-5p, hsa-miR-221-3p, hsa-miR-222-3p, hsa-miR-23a-3p, hsa-miR-23b-3p,
hsa-miR-24-3p, hsa-miR-25-3p, hsa-miR-26a-5p, hsa-miR-26b-5p, hsa-miR-27a-3p, hsa-miR-27b-3p, hsa-miR-28-5p, hsa-miR-296-3p, hsa-miR-298, hsa-miR-29a-3p, hsa-miR-29b-2-5p, hsa-miR-29b-3p, hsa-miR-29c-3p, hsa-miR-30a-5p, hsa-miR-30b-5p, hsa-miR-30c-5p, hsa-miR-30d-5p, hsa-miR-30e-5p, hsa-miR-31-5p, hsa-miR-3181, hsa-miR-32-5p, hsa-miR-320a-3p, hsa-miR-320b, hsa-miR-320c, hsa-miR-324-3p,
hsa-miR-324-5p, hsa-miR-328-3p, hsa-miR-330-5p, hsa-miR-331-3p, hsa-miR-335-5p, hsa-miR-338-5p, hsa-miR-339-3p, hsa-miR-339-5p, hsa-miR-340-5p, hsa-miR-342-5p, hsa-miR-34a-5p, hsa-miR-34c-5p, hsa-miR-361-5p, hsa-miR-3620-3p, hsa-miR-375-3p, hsa-miR-423-3p, hsa-miR-423-5p, hsa-miR-424-5p, hsa-miR-425-5p, hsa-miR-455-3p, hsa-miR-483-5p, hsa-miR-484, hsa-miR-500a-5p, hsa-miR-501-5p, hsa-miR-503-5p,
hsa-miR-504-5p, hsa-miR-505-5p, hsa-miR-520c-3p, hsa-miR-532-3p, hsa-miR-545-3p, hsa-miR-548b-3p, hsa-miR-562, hsa-miR-590-3p, hsa-miR-598-3p, hsa-miR-615-3p, hsa-miR-629-3p, hsa-miR-629-5p, hsa-miR-644a, hsa-miR-652-3p, hsa-miR-671-5p, hsa-miR-7-5p, hsa-miR-744-5p, hsa-miR-760, hsa-miR-766-3p, hsa-miR-769-3p, hsa-miR-769-5p, hsa-miR-877-3p, hsa-miR-877-5p, hsa-miR-9-5p, hsa-miR-92a-3p,
hsa-miR-92b-3p, hsa-miR-93-3p, hsa-miR-93-5p, hsa-miR-935, hsa-miR-940, hsa-miR-96-5p, hsa-miR-98-5p, hsa-miR-99a-5p
